# CUGCUUC

Organism: Mus musculus
Source: miEAA, miRBase Seed family mature

microRNAs (1):
- mmu-miR-7011-3p
